# 3-beta-hydroxysteroid dehydrogenase [NAD(P)+]/C4-decarboxylase activity

Organism: Canis lupus familiaris
Source: Gene Ontology annotations
Aspect: molecular function
Evidence codes: IEA electronic annotation

Catalysis of the reaction: a 3-beta-hydroxysteroid-4-alpha-carboxylate + NADP+ = a 3-oxosteroid + CO2 + NADPH.

Genes annotated directly (1):
- NSDHL (NAD(P) dependent 3-beta-hydroxysteroid dehydrogenase NSDHL): enables, IEA

Identifier: GO:0000252
Synonyms: 3beta-hydroxy-4beta-methyl-5alpha-cholest-7-ene-4alpha-carboxylate:NAD(P)+ 3-oxidoreductase (decarboxylating); C-3 sterol dehydrogenase (C-4 sterol decarboxylase) activity
Parent terms: is a steroid dehydrogenase activity, acting on the CH-OH group of donors, NAD or NADP as acceptor
